Set: Erythropoietin activates RAS
Species: Homo sapiens
Database: Harmonizome dataset Reactome Pathways 2024
Link: https://reactome.org/PathwayBrowser/#/R-HSA-9027284
Set type: pathway
Association: protein-pathway associations from curated pathways
Measurement: association by literature curation

Genes (14):
- IRS2 (insulin receptor substrate 2)
- EPOR (erythropoietin receptor)
- KRAS (KRas proto-oncogene, GTPase)
- GRB2 (growth factor receptor bound protein 2)
- EPO (erythropoietin)
- LYN (LYN proto-oncogene, Src family tyrosine kinase)
- SOS1 (SOS Ras/Rac guanine nucleotide exchange factor 1)
- CRKL (CRK like proto-oncogene, adaptor protein)
- NRAS (NRAS proto-oncogene, GTPase)
- HRAS (HRas proto-oncogene, GTPase)
- SHC1 (SHC adaptor protein 1)
- JAK2 (Janus kinase 2)
- RAPGEF1 (Rap guanine nucleotide exchange factor 1)
- VAV1 (vav guanine nucleotide exchange factor 1)
